Organism: Homo sapiens
Source: miEAA, miRPathDB GO Biological process mature

microRNAs (2):
- hsa-miR-146a-5p
- hsa-miR-1908-3p

microRNA set: T-helper 1 type immune response
